# COPI-coated vesicle membrane

Organism: Macaca mulatta
Source: Gene Ontology annotations
Aspect: cellular component
Evidence codes: IEA electronic annotation

The lipid bilayer surrounding a COPI-coated vesicle.

Genes annotated directly (3):
- KDELR1 (KDEL endoplasmic reticulum protein retention receptor 1): located in, IEA | colocalizes with, IEA
- KDELR2 (KDEL endoplasmic reticulum protein retention receptor 2): located in, IEA | colocalizes with, IEA
- KDELR3 (KDEL endoplasmic reticulum protein retention receptor 3): located in, IEA | colocalizes with, IEA

Genes annotated directly: located in, IEA (13):
- COPZ1 (COPI coat complex subunit zeta 1)
- COPG1 (COPI coat complex subunit gamma 1)
- COPZ2 (COPI coat complex subunit zeta 2)
- COPB1 (COPI coat complex subunit beta 1)
- ARCN1 (archain 1)
- TMED7 (transmembrane p24 trafficking protein 7)
- A0A5F7ZKL9
- VMA12 (vacuolar ATPase assembly factor VMA12)
- COPB2 (COPI coat complex subunit beta 2)
- COPE (COPI coat complex subunit epsilon)
- TICAM2 (TIR domain containing adaptor molecule 2)
- COPA (COPI coat complex subunit alpha)
- COPG2 (COPI coat complex subunit gamma 2)

Further genes annotated to more specific terms (3):
- SCYL1 (SCY1 like pseudokinase 1)
- TMED3 (transmembrane p24 trafficking protein 3)
- DIPK2A (divergent protein kinase domain 2A)

Identifier: GO:0030663
Synonyms: COPI coated vesicle membrane
Parent terms: is a Golgi-associated vesicle membrane; is a coated vesicle membrane; part of COPI-coated vesicle
Child terms with annotated genes: COPI vesicle coat (13)
